Relations of Homo sapiens TADA2B in curated interaction databases, through Pathway Commons

TADA2B interacts with AATF (IntAct) [PMID 29232376]; AK6 (IntAct) [PMID 28514442]; ANKRD11 (IntAct/BioGRID) [PMID 32296183]; AR (BioGRID) [PMID 33640491]; ARHGAP24 (BioGRID) [PMID 36168627]; ATXN7 (IntAct/BioGRID) [PMID 24981860]; ATXN7L2 (BioGRID) [PMID 24981860]; ATXN7L3 (IntAct/BioGRID) [PMID 24981860, 26186194, 27601583, 28514442, 33961781]; BTF3 (BioGRID) [PMID 33644029]; CCDC9 (BioGRID) [PMID 33961781]; CEP43 (BioGRID) [PMID 33961781]; CFAP206 (IntAct/BioGRID) [PMID 32296183]; CHMP4C (BioGRID) [PMID 31586073]; DR1 (BioGRID) [PMID 24981860]; EDC4 (BioGRID) [PMID 24981860]; ENY2 (BioGRID) [PMID 24981860, 35271311]; EPN1 (IntAct/BioGRID) [PMID 26186194, 28514442, 33961781]; ESR1 (IntAct/BioGRID) [PMID 31527615]; ESR2 (BioGRID) [PMID 29509190]; FBXO38 (BioGRID) [PMID 30804394]; GGPS1 (IntAct/BioGRID) [PMID 28514442, 33961781]; H3-3A (BioGRID) [PMID 36089195]; H3-3B (BioGRID) [PMID 36089195]; H3C1 (IntAct/BioGRID) [PMID 29568061]; H3C10 (IntAct/BioGRID) [PMID 29568061].
TADA2B interacts with H3C11 (IntAct/BioGRID) [PMID 29568061]; H3C12 (IntAct/BioGRID) [PMID 29568061]; H3C2 (IntAct/BioGRID) [PMID 29568061]; H3C3 (IntAct/BioGRID) [PMID 29568061]; H3C4 (IntAct/BioGRID) [PMID 29568061]; H3C6 (IntAct/BioGRID) [PMID 29568061]; H3C7 (IntAct/BioGRID) [PMID 29568061]; H3C8 (IntAct/BioGRID) [PMID 29568061]; H4C1 (BioGRID) [PMID 30804502]; H4C11 (BioGRID) [PMID 30804502]; H4C12 (BioGRID) [PMID 30804502]; H4C13 (BioGRID) [PMID 30804502]; H4C14 (BioGRID) [PMID 30804502]; H4C15 (BioGRID) [PMID 30804502]; H4C16 (BioGRID) [PMID 30804502]; H4C2 (BioGRID) [PMID 30804502]; H4C3 (BioGRID) [PMID 30804502]; H4C4 (BioGRID) [PMID 30804502]; H4C5 (BioGRID) [PMID 30804502]; H4C6 (BioGRID) [PMID 30804502]; H4C8 (BioGRID) [PMID 30804502]; H4C9 (BioGRID) [PMID 30804502]; HECW2 (BioGRID) [PMID 24163370]; HNF4A (IntAct/BioGRID) [PMID 35140242]; HS1BP3 (BioGRID) [PMID 33961781].
TADA2B interacts with HTT (IntAct) [PMID 32814053]; KAT14 (BioGRID) [PMID 24981860]; KAT2A (BioGRID) [PMID 24981860, 31753913]; KAT2B (BioGRID) [PMID 24981860, 31753913]; KIF14 (BioGRID) [PMID 31586073]; KIF1B (IntAct) [PMID 32814053]; KIF23 (BioGRID) [PMID 31586073]; KLF6 (IntAct/BioGRID) [PMID 35140242]; KLF8 (IntAct/BioGRID) [PMID 35140242]; KPNA1 (BioGRID) [PMID 33961781, 35271311]; KPNA6 (BioGRID) [PMID 35271311]; LMTK2 (IntAct/BioGRID) [PMID 35384245]; LRRK2 (IntAct) [PMID 31046837]; MBIP (BioGRID) [PMID 24981860]; MCRS1 (IntAct/BioGRID) [PMID 32296183]; MED14 (BioGRID) [PMID 35271311]; MED19 (BioGRID) [PMID 35271311]; MED29 (BioGRID) [PMID 35271311]; MED31 (BioGRID) [PMID 35271311]; MED4 (BioGRID) [PMID 35271311]; MED9 (BioGRID) [PMID 35271311]; MYC (IntAct/BioGRID) [PMID 30415952, 35140242]; MYOD1 (IntAct/BioGRID) [PMID 35140242]; NEFL (IntAct) [PMID 32814053]; OGT (BioGRID) [PMID 32994395].
TADA2B interacts with PRNP (BioGRID) [PMID 36543142]; RAF1 (BioGRID) [PMID 36244648]; RIGI (BioGRID) [PMID 32513696]; SF3B3 (BioGRID) [PMID 35271311]; SF3B5 (BioGRID) [PMID 26186194, 35271311]; SGF29 (IntAct/BioGRID) [PMID 20850016, 24981860, 26186194, 26496610, 28514442, 33961781]; SIRT1 (IntAct/BioGRID) [PMID 26186194, 28514442, 33961781]; SOX4 (IntAct/BioGRID) [PMID 35140242]; SPDL1 (BioGRID) [PMID 30258100]; SREBF1 (BioGRID) [PMID 20534441]; STAU1 (BioGRID) [PMID 36232890]; SUPT20H (IntAct/BioGRID) [PMID 24981860, 26186194, 28514442, 33961781]; SUPT3H (IntAct/BioGRID) [PMID 18838386, 24981860, 26186194, 28514442, 33961781]; SUPT7L (IntAct/BioGRID) [PMID 24981860, 26186194, 28514442, 33961781]; TADA1 (IntAct/BioGRID) [PMID 24981860, 26186194, 28514442, 33961781]; TADA2A (BioGRID) [PMID 24981860]; TADA3 (IntAct/BioGRID) [PMID 24981860, 26186194, 28514442, 33961781]; TAF10 (IntAct/BioGRID) [PMID 19114550, 24981860, 26186194, 28514442, 33961781]; TAF12 (IntAct/BioGRID) [PMID 24981860, 26186194, 28514442, 33961781, 35271311]; TAF5L (IntAct/BioGRID) [PMID 24981860, 26186194, 28514442, 33961781]; TAF6L (IntAct/BioGRID) [PMID 24981860, 26186194, 28514442, 33961781]; TAF9 (BioGRID) [PMID 24981860, 26186194, 28514442, 33961781]; TAF9B (IntAct/BioGRID) [PMID 24981860, 26186194, 28514442, 33961781]; TERF2 (IntAct/BioGRID) [PMID 26186194, 28514442, 33961781]; TERF2IP (IntAct/BioGRID) [PMID 26186194, 28514442, 33961781].
TADA2B interacts with TNIP2 (BioGRID) [PMID 27609421]; TRRAP (IntAct/BioGRID) [PMID 24981860, 26186194, 26496610, 28514442, 33961781, 35271311]; USP22 (IntAct/BioGRID) [PMID 19615732, 24981860, 35271311]; USP27X (BioGRID) [PMID 24981860]; USP51 (BioGRID) [PMID 24981860]; VIRMA (BioGRID) [PMID 29507755]; WDR37 (BioGRID) [PMID 24981860]; WFS1 (IntAct) [PMID 32814053]; YEATS2 (BioGRID) [PMID 24981860]; ZGPAT (IntAct/BioGRID) [PMID 32296183]; ZZZ3 (BioGRID) [PMID 24981860].
TADA2B is affected by zinc atom (IntAct) [PMID 11564863, 14681455, 15115762, 18206972, 18250150, 18936164 and 8 more].
TADA2B is in a complex with ADA (CORUM) [PMID 26468280]; ATXN7 (IntAct/CORUM) [PMID 11564863, 14681455, 15115762, 18206972, 18250150, 18838386 and 9 more]; ATXN7L1 (CORUM) [PMID 26468280]; ATXN7L2 (CORUM) [PMID 26468280]; ATXN7L3 (IntAct/CORUM) [PMID 11564863, 14681455, 15115762, 18206972, 18206973, 18250150 and 11 more]; ENY2 (IntAct/CORUM) [PMID 11564863, 14681455, 15115762, 18206972, 18250150, 18838386 and 9 more]; KAT2A (IntAct/CORUM) [PMID 11564863, 14681455, 15115762, 18206972, 18206973, 18250150 and 11 more]; KAT2B (IntAct) [PMID 11564863, 14681455, 15115762, 18206972, 18250150, 18936164 and 8 more]; SAP130 (CORUM) [PMID 18838386]; SF3B3 (IntAct) [PMID 11564863, 14681455, 15115762, 18206972, 18250150, 18936164 and 8 more]; SF3B5 (IntAct) [PMID 11564863, 14681455, 15115762, 18206972, 18250150, 18936164 and 8 more]; SGF29 (IntAct/CORUM) [PMID 11564863, 14681455, 15115762, 18206972, 18250150, 18838386 and 10 more]; SUPT20H (IntAct/CORUM) [PMID 11564863, 14681455, 15115762, 18206972, 18250150, 18838386 and 10 more]; SUPT3H (IntAct/CORUM) [PMID 11564863, 14681455, 15115762, 18206972, 18250150, 18838386 and 10 more]; SUPT7L (IntAct/CORUM) [PMID 11564863, 14681455, 15115762, 18206972, 18250150, 18838386 and 10 more]; TADA1 (IntAct/CORUM) [PMID 11564863, 14681455, 15115762, 18206972, 18250150, 18838386 and 9 more]; TADA3 (IntAct/CORUM) [PMID 11564863, 14681455, 15115762, 18206972, 18206973, 18250150 and 11 more]; TAF10 (IntAct/CORUM) [PMID 11564863, 14681455, 15115762, 18206972, 18206973, 18250150 and 11 more]; TAF12 (IntAct/CORUM) [PMID 11564863, 14681455, 15115762, 18206972, 18250150, 18838386 and 10 more]; TAF5L (IntAct/CORUM) [PMID 11564863, 14681455, 15115762, 18206972, 18250150, 18838386 and 10 more]; TAF6L (IntAct/CORUM) [PMID 11564863, 14681455, 15115762, 18206972, 18250150, 18838386 and 10 more]; TAF9 (IntAct/CORUM) [PMID 11564863, 14681455, 15115762, 18206972, 18250150, 18838386 and 10 more]; TAF9B (CORUM) [PMID 18206973, 26468280]; TRRAP (IntAct/CORUM) [PMID 11564863, 14681455, 15115762, 18206972, 18206973, 18250150 and 11 more]; USP22 (IntAct/CORUM) [PMID 11564863, 14681455, 15115762, 18206972, 18206973, 18250150 and 11 more].